Organism: Homo sapiens
Source: miEAA, GO Annotations indirect mature

microRNAs (16):
- hsa-miR-451b
- hsa-miR-483-5p
- hsa-miR-924
- hsa-miR-4294
- hsa-miR-196b-5p
- hsa-miR-320a-3p
- hsa-miR-324-5p
- hsa-miR-107
- hsa-miR-744-5p
- hsa-miR-346
- hsa-miR-103a-3p
- hsa-miR-92a-3p
- hsa-miR-551a
- hsa-miR-1260b
- hsa-let-7b-5p
- hsa-miR-935

microRNA set: phosphocreatine biosynthetic process (GO:0046314)
